Organism: Xenopus tropicalis
Source: Alliance of Genome Resources disease annotations
Evidence codes: IEA electronic annotation

Associated genes (1):
- cast (calpastatin): implicated via orthology, IEA based on CAST (Hsa)

Disease: PLACK syndrome
An skin disease characterized by peeling skin in association with leukonychia, acral punctate keratoses, cheilitis, and knuckle pads that has material basis in homozygous mutation in the CAST gene on chromosome 5q15.
Identifier: DOID:0070526
Synonyms: CAST-RELATED CONDITION; PEELING SKIN-LEUKONUCHIA-ACRAL PUNCTATE KERATOSES-CHEILITIS-KNUCKLE PADS SYNDROME; peeling skin with leukonychia, acral punctate keratoses, cheilitis, and knuckle pads; PLACK
Parent terms: is a peeling skin syndrome; is a keratosis; is a cheilitis; is a Leukonychia Totalis
